Organism: Homo sapiens
Source: ChEA3, GTEx co-expression library
Content: the 300 genes whose expression follows the factor's most closely across GTEx samples

Co-expressed genes (300):
TFAP2A, TP63, PERP, DSC3, JUP, IRF6, NECTIN4, ZNF750, CAPNS2, TRIM29, BNIPL, CARD14, SACK1B, PARD6G, SACK1C, SERPINB5, TUFT1, PPP1R13L, GPR87, KLC3, FOXN1, IL20RB, PKP1, TINCR, SDR42E1,
LINC00640, SLC39A2, ALDH3B2, GJB3, COL17A1, BICD2, CERS3, TLCD3A, GJB5, EPHX3, PKP3, DSP, SPPL3, RDH12, ADGRF4, PGLYRP3, RARG, KRT80, TMEM254, GRHL2, KLK7, POU2F3, LGALS7, EPHB3, GATA3,
RAB38, ANKRD35, CWH43, GRHL1, DEGS1, KCNK7, NIPAL4, RAPGEFL1, SBSN, SDR9C7, EFNA3, IL36R, KLF5, VAV3, SDC1, TMEM45A, ETV3, PLEKHN1, LAD1, EFNA4, EVPL, CTNNBIP1, LYPD3, DMKN, KRT14,
KRT1, EXPH5, RHOV, SACK1G, DSG1, TMPRSS13, GLTP, VANGL2, POF1B, HS3ST6, PGLYRP4, ADGRF2P, TMEM79, KRT10, RNF39, IL20RA, WNT7B, MIR205HG, ARHGEF5, KLK11, PLA2G4F, TGM5, ABCA12, RASSF10, CYP4F22,
BPIFC, THEM5, EDDM13, ACER1, DEGS2, KLK5, KRTDAP, ARHGEF19, DAPL1, CENPP, PLA2G4E, NIPAL1, LY6G6C, IRX4, ESRP1, DSC1, CCDC120, GSDMC, GJB4, AADACL2, HR, PROM2, NKPD1, IPPK, LIPK,
TP53AIP1, CD1A, ACVR2A, IGSF3, RDH13, REEP4, CDC42BPG, NECTIN1, SULT2B1, TET3, CLEC2A, WFDC5, TNFRSF19, IQANK1, LGALSL, IRX5, CD207, LIPM, KLK8, RAB25, SLC10A6, LINC01805, WNT3, CASP14, SERPINB7,
STK24, AHNAK2, HNRNPA1P33, SERPINA12, WNT4, TACSTD2, CLDN1, IRX3, CBLC, GAN, KRT5, COL7A1, ACAD9, HOXC13-AS, LYPD5, ATP6V1C2, CAMSAP3, RCC2, PHLDB3, IL36RN, IFFO2, NCCRP1, CDHR1, C6orf132, RNF227,
HOPX, KLF4, SPTSSB, SACK1H, ALOX12B, MLIP-IT1, IL18, TNS4, DLX5, ELOVL4, SDR16C5, LTB4R2, CXADR, FAM110A, IGFL2, UNC93A, KRT77, ALOXE3, CPA4, CASZ1, DLX3, GAL3ST4, SYT8, RPS6KB2, WNT16,
HES2, EGFR, SLURP1, LINC02247, LY6D, TMEM154, SCEL, BLMH, PTK6, IRX2, PLA2G3, CCL27, LYPD6B, IGFL3, GGT6, MYCL, PGAP2, CLTB, SPTLC3, LINC02560, INKA1, C19orf33, SLC61A1, SERPINB12, TMEM134,
MAP3K1, MLANA, SEMA3F, TPRG1, SFN, SP6, KDF1, CHMP4C, KRT23, CARD18, SPINT1, CDCP1, LINC00885, PSAPL1, TOP6BL, PTPN13, CELSR1, SGPL1, SLC35F2, XKRX, SH3GL1, LINC01254, DLK2, ZDHHC5, LINC02570,
KLF3, KLF8, RAB11A, INAVA, SLC12A9-AS1, LTB4R, SOX15, CLCA2, FBXO28, ZNF385A, ACVR1B, RORA, RAB14, CALML5, BAIAP2, GRHL3, ARHGEF35, CDSN, CYP27C1, TYR, OVCH2, ACBD3-AS1, EFNA5, STAP2, ELL3,
LAMB4, RHBDL2, SACK1F, IL36B, RALBP1, EIF6, GRB7, STARD5, AJUBA, KLRF2, SMAD5-AS1, SH2D3A, AMMECR1, KRT15, ZBTB7C, ZNF440, CDCA4, FLG, KPLCE, PLA2G4E-AS1, GSDMA, DCT, ATP13A5, IDE, MPZL3

Transcription factor: TFAP2C (transcription factor AP-2 gamma)
